Organism: Arabidopsis thaliana
Source: miEAA, miRBase Seed family mature

microRNAs (1):
ath-miR447c-5p

microRNA set: CCCUUAC
